Regulon: CBF1 binding targets (part 2 of 2)
Species: Arabidopsis thaliana
Database: Plant Cistrome DAP-seq (O'Malley et al. 2016)
Family: AP2EREBP
Product: C-repeat/DRE binding factor 1
GEO sample: GSM1925054
Assay: DAP-seq on PCR-amplified, unmethylated leaf genomic DNA
Peaks: 11600
Target rule: peak summit from 1,000 bp upstream to 200 bp downstream of the gene start

Genes with a peak near their start, continued:
TAF8, AT1G79600, AT4G02370, SVL4, AT3G32905, MYBC1, AT2G27430, AT1G03022, FLC, MPK20, AT2G27790, GSTF6, MIR777, AT3G54802, TRX1, AT2G45710, AT1G76580, MGP1, MST1, AT4G17453, GATA7, AT3G07522, AT1G78040, AT3G50695, AT1G13370,
PDF2.1, AT2G20830, AUF2, AT1G80245, AT5G47660, AT4G25433, AT1G06070, AT3G15710, AT5G22070, AT5G58020, TRM13, IDH-IV, AT5G04170, PTM, AT3G01520, DI21, RAD4, CYP96A3, AT5G18700, MTHFR2, AT3G29800, AT5G65300, AT4G25550, AT5G18210, GSTU13,
MAMI, AT2G40530, AUL1, LHT2, AT2G11462, PRF3, IRE1-1, AT1G06640, AT3G28220, AT3G02740, AZG1, SIP1A, AT5G07960, AT2G21570, AT3G55940, AT1G20490, PLDALPHA1, AT3G45050, DPMS2, AT2G39620, AT1G66360, PEX6, AT5G51900, ASF1B, SKS6,
AT3G26950, SKP1, AT5G11960, AT4G13615, GH9C3, AT2G33090, AT5G24570, SMC3, WAG2, AT1G09640, ROF1, CAK1AT, AT1G23610, MEF21, AT2G18610, TRXF1, AT3G07660, AT3G48237, PDC3, SOS3, ABCG12, AT4G29310, AT5G35830, AT1G03740, Tic20-II,
AT2G28920, AT2G41870, EFR, TXND9, AT4G04223, FT1, AT4G34480, AT5G38650, AT1G25370, BAG4, PLA-I{beta]2, TPR6, AT3G50925, ALMT9, AT5G06790, AT4G27530, AT2G24545, YUC7, ROL5, AT1G48590, AT3G22436, AT2G45670, AT3G50850, CR4, EDA11,
AT4G25660, AT2G35580, AT1G15420, AT4G22165, AT1G01350, AT5G54040, CINV1, AT3G21945, WRKY4, MTO3, AT4G15940, NIC3, TRM15, ATB' GAMMA, PP2-A13, CYP716A2, Cand2, ELO3, AT4G28010, PDCB1, AT5G60520, AT4G39170, AT5G10350, AT1G02330, GATL5,
AT2G21187, AT1G25320, PRHA, GLR2.5, PRF4, AT1G20132, VPS46.2, WRKY25, AT3G25580, RCI3, GLR2.2, AT2G39805, AT3G23160, TBL2, PGIP1, AT3G03980, AT5G40405, TPR16, UCC3, J3, AT4G32190, EMB2730, AT1G65270, PAP25, SDH1-1,
AT5G23950, AT4G12000, STT3A, AT1G33670, GAUT9, AT5G40000, LEA14, AT4G28703, AT1G57613, AT1G48170, SQE3, LPPgamma, AT1G30800, AT3G28216, ENODL2, IMPA-9, AT3G12345, AT1G28070, AT4G33930, AT5G14450, RGF5, AT1G25400, PRA8, AT2G35470, AT4G03480,
AT1G18440, AT1G80230, ENODL17, AT5G62620, AT1G01471, AT1G67856, emb1692, AT2G20625, PK1B, GATA12, AT1G62760, AT1G32860, TRP1, NP3, AT5G07140, AT2G24780, AT2G14000, AT1G58248, AT1G49730, AT1G19710, AT3G60897, AT5G05180, ATGLR1.2, AT3G14320, AT1G73020,
AT4G24231, AT2G47970, AT5G39365, CESA2, AT5G25210, WNK4, UGT76E11, AT5G40900, RABA2D, AT3G28450, AT5G20225, AT1G29540, CK1, PTAC5, AT3G62528, AT1G23300, AT3G14430, AT5G56020, XCT, AT1G12470, AT4G26940, MOR1, PP2C5, AT3G58280, AT1G80930,
AT4G35025, PRA1.B4, AT3G19920, WOX7, AT3G62710, AP4.3A, AT4G13130, OZS1, AT4G03180, AT1G67850, AT5G01881, AT5G63370, ASA2, AMT1;3, AT5G34829, AT1G28890, AT4G21300, NAP57, AT1G57610, AT3G50340, MLO5, AT3G16530, AT4G14500, AT2G43440, AT5G05190,
AT1G04670, AT1G80133, AT3G62000, XLG2, AT5G59840, AT1G53010, AT5G11416, AT5G59450, AT5G01970, AT1G64820, AT3G12950, XT2, ZYP1a, AT2G44940, AT3G51750, AT2G35080, AT3G11405, AT5G35870, AT1G67900, GIP1, STOMAGEN, AT4G38140, PUM3, AT3G06035, HAL3A,
AGL103, AT4G36052, ERF53, TAF13, AT2G45990, AT1G34110, BEH3, XT1, AT3G30841, AAE1, AT3G02250, ABCA8, DIR5, AT1G78230, ESP1, GulLO1, GYRB3, AT1G50870, WNK7, AT5G37050, AT5G61290, ACS10, COB, ABCG34, AT5G61510,
AT3G57020, AT4G38810, ORC6, UMAMIT11, AT3G10810, MIR398a, AT4G01270, AT5G02615, AT4G24170, AT3G19990, AT5G50040, AT1G14890, YLS9, AT1G23250, AT2G16290, AT1G71730, ISA3, AT2G40130, HOL2, BHLH32, ABCG32, NAC003, CIB1, TRZ1, AT5G08390,
AT1G11550, CYP76C2, AT3G26080, AT5G11425, AT2G24480, AT2G46120, MEE25, AT1G77840, AT1G76185, AT1G22730, AT4G12820, GSL12, FIP2, AT5G10910, AT5G53050, AT1G15830, ENODL14, SCRL22, AT1G71410, APL1, TET14, SHS1, AT2G38010, AT1G53625, ACBP4,
AT5G15740, OLEO4, ARAD2, AT1G06170, TAS3b, AT2G38152, AT5G58005, AT2G31940, AT1G78450, AT3G56470, AT4G01140, AT3G18170, AT1G02020, ABCG31, LHCA1, RTFL20, AT4G36640, MIR169f, AT5G15660, AT2G16360, AT3G11591, AT5G55505, AT2G47115, AT2G21640, PAP22,
AT1G28500, AT2G32350, AT3G52680, CBR, AT4G24090, RABA1f, AT5G41940, U2AF35B, AT3G12350, AT2G35410, NUDT7, AT2G25185, SHN2, PIRL8, MC2, AT4G30825, AT1G73066, EXLA2, AT4G00590, P5CS2, AT1G19290, AT3G24710, NodGS, FRS2, emb2394,
SHV2, ABCG7, AT4G08760, TRX5, AT3G53965, AT1G67365, AT2G42955, AT1G53633, AT1G36150, SCL28, AtkdsA1, RPS28, AT5G07135, UCP3, AT2G37240, AT3G13580, AT1G60200, AT1G45170, DGD1, AT5G15853, AT5G40540, FU, PLA2-ALPHA, AT2G45630, AT3G15240,
AT1G78480, AT1G16850, REP, AT3G14390, AT5G27460, Tudor2, AT1G33440, NHL1, RLP13, AT2G42170, ABCB16, AT1G28530, AT4G10140, AT2G13690, AT3G10440, AT5G10290, CEJ1, D-CDES, P1R3, cPT5, OFP7, STL2P, CRK41, AT4G11745, AT4G23930,
AT3G27200, AGL98, AT2G30780, AT2G04280, VPS54, AT1G67350, AT2G14255, HVA22K, AT1G01310, AT3G45740, RABH1a, AT2G19000, WRKY2, AT3G61826, CCD7, AT3G13310, ERF5, ZIP3, ZF2, AT5G01780, AT1G49200, NAC027, COL1, AT5G58030, APC7,
AT3G13882, RAP2.10, AT1G27200, KNAT2, CCT2, FLA16, AT1G70640, EXPA12, NTMC2T5.2, IGMT3, TRM5, BSK7, LIP2, FBW2, AT3G55350, AT5G41470, AUG4, MIR824, FIP1, AT1G20460, Lhca6, RUB3, AT5G07030, AT3G56670, UTR1,
NAC069, AT3G06150, AT2G16750, AT1G76270, AT5G20165, HTB2, FLA13, AT5G64730, AT1G58070, CYCD7;1, AT1G77600, AT1G77880, PDIL5-4, AT1G08890, SWEET10, AT4G21720, ZAR1, AT1G61575, AT2G27830, AT4G33800, AT1G07615, SYP61, AT3G53820, AT2G28130, RHS12,
AGD8, AT3G19560, AT1G20990, PIPK10, AT1G49280, AT2G41890, PGGT-I, AT1G48160, AT1G51370, SHV3, A/N-InvA, AT5G03030, AT5G47190, AT2G45161, AT4G17180, PLP3b, AT1G54520, MEF20, AT4G00585, AT2G43235, AT2G35585, AT3G21620, PAO3, AT3G55760, HK3,
CLE13, SEP2, AT4G18030, AT5G12340, AT4G11440, GRF9, AT1G53540, FAD6, AT3G60070, AT3G29240, AT3G52830, XTH8, AT1G18070, AT1G50920, AT5G51420, AT1G74330, AT2G43140, AT2G05500, GSTU10, AT3G30460, TIM10, AT1G22270, AT3G54940, AT2G14846, PEX13,
GRP20, AT1G18486, AT1G66553, VHA-A2, AT5G57000, HVA22A, AT5G09770, AT1G18265, EDA1, AT1G74545, AT1G60400, AT3G07860, LSF1, ARSK1, AT4G33070, TAG1, AT4G11040, MORF6, AT2G45820, AT5G49920, AT3G24190, AT3G61260, G3Pp4, AT3G21130, SFGH,
H2AXA, AT4G04221, RGP2, AT5G23903, AT2G33690, RGF6, COL5, AK-LYS1, AT5G05430, AT4G20190, NDB4, RAD9, AT3G45245, GAE6, AT3G16710, AT2G31710, AT2G29620, AT2G01008, TAF12, JAZ3, AT5G49840, AT1G66235, PRA1.B6, AT5G10710, AT1G01930,
AT4G32140, PUB9, AT4G23760, AT3G09750, AT3G49645, AT4G29735, AT3G01930, 5PTASE11, AT1G63820, AT4G00005, ACHT4, AT1G11930, AT3G18235, AT1G71430, AT1G31720, SAR1, AT1G26450, AT4G12432, MRLK, AT1G73940, AT1G29530, NRT2.7, VPS25, PP2-B15, RPC14,
AT4G24160, AT2G04495, AT3G15357, AT3G54625, IQD23, AT3G21465, AT3G13686, AT2G34250, AT1G16860, EXL7, SRO5, TRO, KING1, AT5G09850, CYP706A1, AT4G27560, AT5G17470, TGA1, AT3G01630, PYL7, AT5G63100, NRT2:1, GAUT11, ABCB1, AT4G09120,
AT4G33945, AT3G06390, AT3G32410, RAD23A, AT3G57210, AT1G77640, AT1G20530, HO2, AT2G27360, AT3G01490, GLX1, AT1G02160, KIN2, AT5G54855, AT1G79620, WIP4, ALG12, AT5G39090, CPSF73-II, AT3G14820, AT5G06750, AT5G14860, AT5G47300, BTI3, SLD1,
AT5G25360, AT2G31850, LACS9, AT5G25040, AT1G47530, AT4G17260, AT3G60080, PME38, AT3G54363, AT2G41640, AT2G02780, AT3G18230, CEV1, FTSH11, AT4G27585, AT5G52552, ALC, AT3G47836, AT1G78070, PPC4, AT1G24420, AT5G09975, AT3G52030, AT5G18360, HCF152,
AT5G11810, BSK4, AT5G46730, VDAC5, AT3G21790, HTA12, GRP5, CESA1, UBC1, EDA14, ATCHX8, TGH, DRH1, AT3G50751, AT1G69210, AT1G31150, BGLU7, AT3G63270, SIS, AT4G32924, AT1G27170, AT5G50100, CYP72A7, PP2CG1, PWP2,
UMAMIT2, AT2G40460, AT2G21830, AT2G16020, NRPB2, AT5G46874, SK21, AT3G16680, AT5G35300, MIR169h, GILP, YY1, AT5G55580, VAB1, SRPK4, XTH3, AT5G41500, AT3G28950, MIR860, AT2G31410, AT4G08330, UMAMIT16-psi, TTL3, AT4G29580, CYS1,
AT2G33260, AT5G05670, AT1G53340, HSFA3, NPH4, AT1G27990, AT2G33780, RACK1C_AT, AT1G10747, AT1G80380, AT5G10900, AT1G17670, AT2G22590, CHL, AT4G33060, AT3G03870, AT4G16500, AT5G56570, GAPB, CSY3, STR16, AGP18, AT3G25210, PDE338, AT1G64760,
CYP71B10, AT2G01070, STZ, RHA3A, AT1G49740, AT5G11850, AT5G09976, RPE, RHA3B, AT2G41810, AT1G48912, COR413-PM1, NIG, AT2G33655, AT5G15140, AT2G04900, AT3G25870, AT4G31441, AT2G37200, AT4G20030, FUT8, NF-YC1, TAPX, AT4G02420, AT2G04100,
AT5G06755, PP2-B11, AT5G28931, AT5G47480, 3BETAHSD/D1, AT5G05435, MYC2, AT3G05170, AT3G05000, EHD1, AT4G19610, LAF1, ADS2, AT5G56160, MGD1, AT5G49900, AT1G35430, FIB, AT1G04200, GATA11, AT4G31570, SOL1, ckl10, SETH6, AT3G58420,
AT3G19500, EMB3011, AT3G09980, FP6, AT5G10130, AT1G24560, AT1G64490, MES5, AT5G63410, PLP3a, GA3OX4, emb1129, LCAT3, EICBP.B, AT2G13440, RALFL31, AT4G36032, MSR1, MUB4, SPPL5, AT5G63170, AT5G58100, AT1G01640, EMB1674, AT3G56120,
AT3G22850, AT3G50420, AT4G31030, CNX2, UPL2, AT3G57470, AT4G03100, AT2G34530, AT4G26860, AT1G66345, AT5G11325, AT3G57340, ATUBC2-1, SRO3, BPM5, AT4G17540, AT2G18620, AT4G12240, UGT78D3, AT5G41440, AtPOT1a, NRT1.7, PIL6, FDM3, AT5G06700,
PIA1, sks15, AT1G68470, AT2G40400, AT5G49320, PIF3, AT1G54300, AT2G25530, AT1G45010, AT5G58740, AT1G74350, IAA29, AT2G20110, AT3G44091, AT2G33847, CAND1, SLAH1, AT2G05755, TMT3, TBL24, ATXR6, ATPUP13, COR15A, AT4G30150, AT3G48240,
GH9B18, AT5G14440, IMD2, BLH4, BIN2, AT5G44850, GCL1, AT3G07000, AT1G44770, GLR2.3, AT2G22160, AT3G61420, TPPI, AT5G45520, AT5G17795, AT3G22770, AT2G42450, AT1G29760, BGLU1, WPP1, AT3G06640, AT1G03270, AT1G79290, AT5G42370, AT1G09490,
AT2G01720, AT2G27630, AT3G19680, AT3G24542, PSBO1, AT3G58795, GDPD4, AT3G06778, AT5G25030, AT1G55152, AT2G47890, AT5G59732, KOM, WOX5, XPB2, AT3G53402, AT3G01810, AT2G16019, UNG, TAF2, SCRL23, AT3G30778, AT4G13970, MENG, AT3G11890,
AT1G73875, AT3G61870, AT5G05598, AT4G36510, MIR319c, AT3G49140, DGK1, AT3G28230, SR34a, AT5G01790, CYP83A1, PAP23, AT5G66500, ERD7, AT4G09649, AT1G29720, AT3G19200, AT4G35690, COR413IM1, AT5G17540, AT5G39493, BS14A, AT3G03890, AT5G45230, DGK7,
AT5G52660, AKRP, AT2G45700, AT4G17310, PUB45, AT5G11560, GH9B1, AT5G42905, ENODL19, AGL24, AT5G57510, CAT4, CHR5, AT1G79300, AT5G14370, AT3G09440, PRK5, AT1G66130, BGAL14, TPR2, AT1G62333, AT1G01305, PTAC13, AT4G29560, NUDT2,
MYB46, ABCI10, BGLU10, AT1G68940, AT4G16150, AT1G06923, AT2G17280, AT5G41350, AT4G22610, ERD14, RABG3c, AT1G28680, CSTF77, AT3G62240, AT3G02645, AT2G20780, CHX18, AT2G33550, AT2G37820, AT5G49610, AT1G34047, AT3G22961, AT4G32530, RPT4A, AT1G65490,
AT4G07950, APG8H, NEK1, LIP1, NF-YB11, AT2G16990, GAMMA CA2, RBL6, AT5G13260, AT2G32070, MAGO, AT5G52410, AT5G22490, RAV1, EMB2788, AT3G07850, AT3G17140, RS31a, GTE7, AT1G68568, AT4G01575, AT1G20310, AT1G72070, SYP111, RGF2,
AT5G52130, AT2G31005, MGD2, AT2G29430, MIR165b, PFK2, RHD1, AT2G16810, AT5G01670, AT2G42150, AT4G02310, GDI, AT2G14045, LSH2, HSFB2A, AT1G55365, AT5G24760, AT2G24615, AT2G47850, AT3G13350, ABCI21, ATVPS33, AT1G05860, LTO1, UVI4,
AT3G22440, AT2G19300, AT1G16445, AT5G19025, AT3G27230, AT3G17640, AT4G29640, AT1G05730, AT3G06570, AGL58, AFH1, AT4G26040, AT3G03280, ARF16, TH9, CYSA, AT4G19400, sks4, AT4G37295, HTA7, AT2G25010, BGLU9, AT4G13990, AT3G47540, AT2G14070,
AT2G44410, EXPB3, AT2G26692, AT4G36460, FBP7, MYB119, BGAL2, AT2G11623, DGR1, NRPC2, AT1G74730, AT2G45910, AT3G61118, AT1G32290, NEK3, AT4G30100, SMC5, AT1G20920, CCP2, AT1G03700, PH1, AT1G55220, ATTPPA, AT4G33380, AT4G31140,
LTP2, AT5G48350, SEP4, AT3G43290, AT3G16350, AT3G09550, AT3G17150, KEA1, AT3G13226, AT1G08270, EDA3, AT1G69790, AT3G20710, AT5G10946, AT1G35375, AT4G21570, ADF5, PAI2, AT3G04040, MYB3R-5, AT2G18010, RPT2b, AT1G33415, AT3G45900, AT3G18215,
AT1G47670, UMAMIT32, AT3G17920, AT2G40770, AT5G08200, AT5G65860, AT5G64160, AT3G57450, GlcNAc1pUT1, NDL2, AT1G45110, AT3G24530, AT1G19460, AT4G31270, TRM21, AT1G26100, PHB4, AT1G50660, AT3G05670, AT5G66000, AXS2, ELF6, TTN5, AT4G32050, AT3G52710,
CKB1, AT3G04854, AT5G17360, ACS5, MIR156d, AT1G01940, AT4G18975, AT1G08280, AT2G24410, LCV1, AT4G00160, AT2G47830, AT1G07520, AT5G16100, FACT, Cpn60beta4, NRPB1, AT2G05580, AT3G61117, AT1G23074, HVA22E, AT5G58490, AT5G49138, AT2G05400, AT1G18415,
AT5G39410, AT1G24577, RHM1, RPA70C, AT1G57730, AT1G71865, AT5G43230, AT5G42060, HDG12, AT1G52100, SPL1, DGS1, SCL8, RECA2, AT3G50682, AT3G06895, SRT1, AMSH1, JAX1, CSI1, AT5G25752, SAUR28, AT1G04430, AT3G15290, BT2,
AT4G39810, AT2G47410, ATGRIP, AT1G76970, HVA22D, AT4G16140, AT4G21140, AT5G43020, AT5G44574, AT1G04945, AT1G51840, AT2G36895, AT3G28330, SUS2, AT4G16790, OFP8, AT4G34540, AT2G38870, AT4G03120, KT2/3, AT1G51380, NATA1, PAP21, AT5G14680, GDU6,
AT1G60580, AT1G53200, MEE23, AT4G26380, AKR4C10, AT1G04625, EMB3135, CP31B, NAC048, ACA2, AT3G58210, AT1G27640, AT4G21890, RABH1d, AT1G71740, AT1G65070, MOL1, AT3G09540, ABO5, LBA1, AT2G27950, AT3G47800, AT2G44300, AT4G12005, AT1G78760,
IQD20, AT5G17650, AT2G32820, AT5G46025, AT5G41590, AT3G03852, AT5G39730, AT5G01200, AT4G10130, AT2G37320, AFP2, AT2G01422, RPL18, CYP94C1, EMB1006, SUMO3, TPR3, TBL19, AT3G15585, AT4G00651, FBH2, AT1G18490, HCF136, MAPKKK14, AMK2,
AT2G34290, AT3G09505, scpl39, E13L3, AT2G34360, EYE, FLA15, AT5G38210, AT4G16630, GSA1, AT5G28720, AT2G17080, AOP3, MIR390a, AT2G37910, AT4G10740, AT4G21740, AT1G33265, AT5G11570, AT5G10730, AT1G23600, AT5G14600, COX17, AT1G56350, AT1G18745,
AT3G29630, MES9, AT1G24600, AT2G12400, AT2G21420, AT5G55855, RKP, AT5G23360, AIG2L, AT1G49250, AT4G20840, AT4G19140, POLA3, AT5G20580, TUA5, AT1G49420, AT1G61590, WRKY32, AT5G37750, PSBQA, GASA3, CAD5, ATCSA-1, AT4G12890, MED32,
AT2G41130, PSRP3/2, FRA3, AT3G44970, RD26, AT3G05905, AT4G29400, AT1G75860, SPA2, AT3G13175, CNI1, BHLH92, AT4G19890, AT1G31240, AT2G28050, AT5G36900, AT1G79170, AT3G62200, AT3G20150, MEE5, AT3G51110, SNRK2.5, COL3, UBC13, GSA2,
AT2G16880, AT4G06701, AT5G62510, AT1G11640, AT5G65650, AT3G60710, AT1G64100, AT1G58235, AT4G39560, AT1G16515, CYP71A19, AT2G19080, AT5G14280, AT2G46170, AT1G56080, AT1G44542, UNE9, ARR6, AT4G01130, AT2G31725, TOM2A, AT5G37890, AT3G27120, AT3G03770, AT3G50860,
AT5G01595, AT4G14100, AT1G55625, AT3G53890, FBA8, AT2G22280, BNS, AT5G02540, AT2G41440, AT3G24517, AT2G24300, AT1G24290, AT1G27890, SUN2, AT3G19370, ICU2, CER7, AT3G49230, AT4G15660, AT1G58220, AT5G10820, AT4G12650, AT4G03175, AT1G63830, AT5G49280,
NKS1, AT4G01703, AT1G48150, AT3G26782, AT5G40310, TBL38, AT4G14622, AT2G16881, AT5G37480, SRS3, DEG14, AT1G17350, AT4G31875, AT1G75210, GH9A1, EMB1923, AT5G19960, TSF, AT1G76920, AT3G07200, AT5G45910, THM1, HBT, AT4G29690, AT1G49750,
ITPK4, AT5G19950, AT5G42860, AT1G37000, APD2, DEG3, AT2G45600, AT1G14940, AT5G11027, AT3G62810, AT3G07940, DEP, AT1G06000, AT1G70000, AT3G55020, TTL4, AT1G14450, AT3G53970, AT5G03100, FBS3, AT5G59830, PTP1, AT5G14850, PDK, AT2G36130,
ARA-2, AT5G22100, ATS9, AT4G19380, AT1G50290, ACR7, AT3G14431, AT3G06545, AT3G47200, LOG1, AT1G72080, AT3G16580, AT4G02655, AT4G02940, UBP6, ABCA2, PRN, BBX21, PTR1, AT3G18880, AR781, MYB112, AT3G25840, AT1G65342, AT5G57830,
NDL3, ROD1, NF-YB2, AT4G20220, SYTC, AT1G43666, ADK, AT1G68580, AT4G23520, AT3G02900, AT5G28560, AT3G19890, MSS1, AAO3, AT3G44798, AT5G03130, AT5G47570, AT5G23350, AT3G32896, AT1G58060, AT4G31136, WUS, ChiC, AT1G01210, AT3G01450,
AT5G25530, ROC5, ADA2A, DEAR2, AT5G48340, AT1G72110, CYP96A4, PME1, PPa4, AT5G26110, AT3G55430, FRA1, AT2G03565, AT1G17630, AT5G60150, AT1G50910, CGR3, AT3G45770, AGL67, AT1G71950, RAP2.6, AT4G10520, AT4G19670, AT4G05380, OSM34,
ATCSLB05, EC1.5, AT3G07470, BGLU8, AT4G13110, AT5G49800, AT3G03500, WRKY26, AT1G76065, AT1G12990, MRH2, AT1G28135, ERD9, AT3G24518, AT5G64480, RLP4, OTLD1, AT2G42425, AT4G23540, IP5PII, SD3, OVA5, THA2, AT2G34380, NTRA,
AT5G17040, SHY2, PLA-I{gamma}1, IAA5, SNOR95, AT1G03350, WVD2, AT4G16270, AT5G04250, AT2G30032, ABCG41, AT5G44980, AT1G75891, AT4G12290, AT3G25716, AT2G01023, AT1G18460, AT2G43620, AT5G25470, ACBP5, AT1G08845, AT5G47620, AT3G03826, AT3G09405, AT1G55590,
AT3G26700, AT4G08867, TOM3, ALDH3I1, AT1G79030, AT1G56385, GolS1, AT5G45950, AT4G38410, ATMAP4K ALPHA1, AT2G33175, AT3G43230, MYB5, AT5G28465, AT3G49925, AT1G21470, AT3G07910, AT5G61050, SUVR4, ECT6, AT5G17840, WRKY67, XRN3, KCS19, NET1B,
AT2G22180, AT5G24580, SGT1A, AT5G48750, PK1, AT1G66500, SRS7, RBL3, ERD1, AT3G18282, TEM1, AT5G41620, AT5G18590, AT3G60972, AT5G15610, AT5G25080, STP4, AT5G07980, AT5G51180, GBF3, AT1G29250, AT4G10940, AT2G41231, TRM10, AT2G37370,
AT4G19470, AT5G42320, AT3G20390, AT2G03330, TRS120, AT1G34770, AT5G54531, RGL3, AT1G02305, ABF1, AT4G34960, AT4G16970, AT4G15680, FBH1, AT5G38155, UBP1A, AT4G32272, AT1G19500, AT5G02060, AT1G72090, AT4G08691, AT5G49215, AT1G10585, AT2G41800, AT4G28405,
PnsB2, AT4G27880, GSTF7, NIMIN1, AT2G38480, AT4G14360, AT5G55610, RMR1, AT4G09520, AT1G54670, AT1G31990, TAR1, AT1G51270, AT2G46290, SWEET1, AT4G18300, NAC005, VPS20.1, AT4G28410, AT4G17560, GRF1, AT5G10410, AT5G59305, AT1G47265, AT1G65080,
AT3G14560, TIP2, AT5G21100, AT2G31930, AT2G22088, AT4G22360, AT1G72120, AT5G25754, AT4G37550, CIPK25, AtVEX1, AT5G09540, AT1G14680, GSTT2, AT3G15480, AT1G28540, APK2B, AT1G53060, TCP10, AT4G28460, AT2G37140, AT4G23030, CHX25, AT1G76070, AT3G56740,
GBF2, VDAC2, TET2, AT2G21440, AT2G19630, LRL3, AT1G01448, DL1D, MEE48, AT1G01453, AT4G39580, VLN3, NIMIN-2, AT4G22290, AT3G59890, RSW3, AT1G28510, AT5G61495, CLO4, CAT5, AT4G07965, XF1, ACHT3, AT3G03320, AT5G39230,
AT3G05130, AT3G06630, AT5G17830, DRB4, TIM50, AT1G72210, AT3G51180, AT5G03545, AT3G14870, AT5G45920, AT1G34350, NG1, NRPE7, AT5G62130, TOPP7, AT1G49390, COL4, ABCG27, TIM17-1, AT1G20070, AT1G44780, AT5G14590, AT3G51500, OFP13, EMB2771,
AT2G05752, AT3G21380, AT5G40670, AT1G16680, AT4G13860, MIR168b, AGL14, AT4G38760, AT5G05220, AT3G17400, AT4G25930, AT5G20790, ERF11, SAMBA, LYK4, RSZ22
